# calcium ion binding involved in regulation of postsynaptic cytosolic calcium ion concentration

Organism: Bos taurus
Source: Gene Ontology annotations
Aspect: molecular function
Evidence codes: IEA electronic annotation

The directed change of free calcium ion concentration in the postsynaptic cytosol via the reversible binding of calcium ions to calcium-binding proteins in the cytosol thereby modulating the spatial and temporal dynamics of changes in postsynaptic cytosolic calcium concentrations.

Genes annotated directly (1):
- CALB1 (calbindin 1): enables, IEA

Identifier: GO:0099567
Synonyms: calcium ion binding involved in regulation of postsynaptic cytosolic calcium levels; postsynaptic calcium ion buffering
Parent terms: is a calcium ion binding
